Organism: Mus musculus
Source: Alliance of Genome Resources curated wild-type expression
Aspect: anatomical structure

Genes expressed here (51):
- Slc1a2 (solute carrier family 1 (glial high affinity glutamate transporter), member 2): (TS28, RNA in situ) PMID:8601800
- Cadm3 (cell adhesion molecule 3): (TS28, immunohistochemistry) PMID:15893517
- Cadps2 (Ca2+-dependent activator protein for secretion 2): (TS28, immunohistochemistry) PMID:16506193
- Calb2 (calbindin 2): (TS28, immunohistochemistry) PMID:9831645; (TS27, RNA in situ) PMID:15525772
- Rgma (repulsive guidance molecule family member A): (TS28, immunohistochemistry) PMID:23457482
- Plxna3 (plexin A3): (TS27, RNA in situ) PMID:11683995
- Ndn (necdin, MAGE family member): (TS28, immunohistochemistry) PMID:1394972
- Cadps (Ca2+-dependent secretion activator): (TS28, immunohistochemistry) PMID:16506193
- Hcn2 (hyperpolarization-activated, cyclic nucleotide-gated K+ 2): (TS28, immunohistochemistry) PMID:25761792
- Cdh20 (cadherin 20): (TS28, RNA in situ) PMID:22102170; (TS27, RNA in situ) PMID:22102170
- Hcn1 (hyperpolarization activated cyclic nucleotide gated potassium channel 1): (TS28, immunohistochemistry) PMID:25761792
- Syp (synaptophysin): (TS27, immunohistochemistry) PMID:22822464
- Neurog3 (neurogenin 3): (TS28, RNA in situ) PMID:20235092
- Cntn2 (contactin 2): (TS27, immunohistochemistry) PMID:11044395
- Gaa (glucosidase, alpha, acid): (TS28, RNA in situ) PMID:10233847
- Slc1a3 (solute carrier family 1 (glial high affinity glutamate transporter), member 3): (TS27, RNA in situ) PMID:8601800; (TS28, RNA in situ) PMID:8601800
- Kcnip1 (Kv channel-interacting protein 1): (TS28, RNA in situ) PMID:16112838
- Cdh19 (cadherin 19, type 2): (TS27, RNA in situ) PMID:22102170
- Cdh12 (cadherin 12): (TS28, RNA in situ) PMID:22102170; (TS27, RNA in situ) PMID:22102170
- Cdh11 (cadherin 11): (TS27, RNA in situ) PMID:22102170
- Cdh6 (cadherin 6): (TS27, RNA in situ) PMID:22102170
- Cdh22 (cadherin 22): (TS27, RNA in situ) PMID:22102170
- Cdh8 (cadherin 8): (TS28, RNA in situ) PMID:22102170
- Slc6a4 (solute carrier family 6 (neurotransmitter transporter, serotonin), member 4): (TS27, immunohistochemistry) PMID:19625505; (TS28, immunohistochemistry) PMID:19625505
- Cntn5 (contactin 5): (TS28, RNA in situ) PMID:28346043; (TS28, immunohistochemistry) PMID:28346043
- Omg (oligodendrocyte myelin glycoprotein): (TS28, immunohistochemistry) PMID:19892785
- Ptprd (protein tyrosine phosphatase receptor type D): (TS28, immunohistochemistry) PMID:27026654
- Pvalb (parvalbumin): (TS28, immunohistochemistry) PMID:25761792
- Cdh18 (cadherin 18): (TS28, RNA in situ) PMID:22102170; (TS27, RNA in situ) PMID:22102170
- Tenm1 (teneurin transmembrane protein 1): (TS28, immunohistochemistry) PMID:12915301
- Cyfip1 (cytoplasmic FMR1 interacting protein 1): (TS28, immunohistochemistry) PMID:31853374
- Cdh24 (cadherin-like 24): (TS27, RNA in situ) PMID:22102170; (TS28, RNA in situ) PMID:22102170
- Prkn (parkin RBR E3 ubiquitin protein ligase): (TS28, immunohistochemistry) PMID:11675120
- Trmt1l (tRNA methyltransferase 1 like): (TS28, knock-in reporter) PMID:17198746
- Gnao1 (guanine nucleotide binding protein, alpha O): (TS28, immunohistochemistry) PMID:18729205
- Cdh7 (cadherin 7, type 2): (TS28, RNA in situ) PMID:22102170; (TS27, RNA in situ) PMID:22102170
- Hcn4 (hyperpolarization-activated, cyclic nucleotide-gated K+ 4): (TS28, immunohistochemistry) PMID:25761792
- Plxnd1 (plexin D1): (TS27, RNA in situ) PMID:11683995
- Adcy1 (adenylate cyclase 1): (TS28, RNA in situ) PMID:15844169
- Cdh10 (cadherin 10): (TS28, RNA in situ) PMID:22102170
- Prnp (prion protein): (TS28, immunohistochemistry) PMID:20394048
- Reln (reelin): (TS27, RNA in situ) PMID:15525772; (TS27, RNA in situ) PMID:11683995
- Epha5 (Eph receptor A5): (TS28, RNA in situ) PMID:19326470; (TS28, knock-in reporter) PMID:19326470
- Emx2 (empty spiracles homeobox 2): (TS28, immunohistochemistry) PMID:9831645
- Efhc1 (EF-hand domain (C-terminal) containing 1): (TS28, immunohistochemistry) PMID:20015616
- Dcc (DCC netrin 1 receptor): (TS27, immunohistochemistry) PMID:11044395
- Cyfip2 (cytoplasmic FMR1 interacting protein 2): (TS28, immunohistochemistry) PMID:31853374
- L1cam (L1 cell adhesion molecule): (TS27, immunohistochemistry) PMID:11044395
- Ppt1 (palmitoyl-protein thioesterase 1): (TS28, immunohistochemistry) PMID:10611498
- Gprin1 (G protein-regulated inducer of neurite outgrowth 1): (TS28, immunohistochemistry) PMID:18729205
- Cdh9 (cadherin 9): (TS28, RNA in situ) PMID:22102170

Structure: hippocampus molecular layer
Identifier: EMAPA:35408
Parent terms: is a hippocampus layer
